Organism: Homo sapiens
Source: miEAA, miRTarBase mature

microRNAs (14):
hsa-miR-1-3p, hsa-miR-106b-5p, hsa-miR-142-3p, hsa-miR-155-5p, hsa-miR-17-5p, hsa-miR-186-5p, hsa-miR-192-5p, hsa-miR-20a-5p, hsa-miR-20b-5p, hsa-miR-215-5p, hsa-miR-30c-5p, hsa-miR-335-5p, hsa-miR-519d-3p, hsa-miR-93-5p

microRNA set: INPP5F
